Organism: Schizosaccharomyces pombe
Source: Gene Ontology annotations
Aspect: biological process
Evidence codes: IEA electronic annotation

Genes annotated directly (1):
- pli1 (SUMO E3 ligase Pli1): involved in, IEA

Further genes annotated to more specific terms (12):
slx8, lem2, kms1, mto1, csi1, brc1, taz1, amo1, bqt4, fft3, man1, sad1

GO term: chromosome attachment to the nuclear envelope
The process in which chromatin is anchored to the nuclear envelope.
Identifier: GO:0097240
Parent terms: is a cell cycle process; is a chromosome localization
Child terms with annotated genes: meiotic attachment of telomere to nuclear envelope (2); centromere clustering at the mitotic interphase nuclear envelope (7); subnuclear spatial organization of silent mating-type cassette heterochromatin (2); attachment of telomeric heterochromatin to nuclear envelope (3); DNA double-strand break attachment to nuclear envelope (2)
